NPIPB15 (Homo sapiens): relations recorded in curated interaction databases

NPIPB15 interacts with AURKB (BioGRID) [PMID 31586073]; KIF14 (BioGRID) [PMID 31586073].